Organism: Homo sapiens
Source: Enrichr library Rummagene signatures
Set type: gene sets mined from supplementary tables of open-access papers
Resource: https://rummagene.com/

Labelled up (124):
- ACKR5 (atypical chemokine receptor 5)
- ADGRL3 (adhesion G protein-coupled receptor L3)
- ALDH1L2 (aldehyde dehydrogenase 1 family member L2)
- ANPEP (alanyl aminopeptidase, membrane)
- ARL4D (ARF like GTPase 4D)
- ATRNL1 (attractin like 1)
- BARX1 (BARX homeobox 1)
- BCL6B (BCL6B transcription repressor)
- BDNF (brain derived neurotrophic factor)
- C1QL3 (complement C1q like 3)
- C1QL4 (complement C1q like 4)
- CA12 (carbonic anhydrase 12)
- CCDC141 (coiled-coil domain containing 141)
- CCDC184 (coiled-coil domain containing 184)
- CCNE2 (cyclin E2)
- CD96 (CD96 molecule)
- CFC1 (cryptic, EGF-CFC family member 1)
- CFC1B (cryptic, EGF-CFC family member 1B)
- CLDN11 (claudin 11)
- CNTFR (ciliary neurotrophic factor receptor)
- COXFA4L2 (cytochrome c oxidase hypoxia associated subunit FA4L2)
- CPLX2 (complexin 2)
- CPM (carboxypeptidase M)
- CPNE7 (copine 7)
- CYP2J2 (cytochrome P450 family 2 subfamily J member 2)
- DDN (dendrin)
- DES (desmin)
- DLL4 (delta like canonical Notch ligand 4)
- DOC2B (double C2 domain beta)
- DUSP1 (dual specificity phosphatase 1)
- ETV4 (ETS variant transcription factor 4)
- FABP5 (fatty acid binding protein 5)
- FABP5P3 (fatty acid binding protein 5 pseudogene 3)
- FAIM2 (Fas apoptotic inhibitory molecule 2)
- FAM110D (family with sequence similarity 110 member D)
- FAM156A (family with sequence similarity 156 member A)
- FAM156B (family with sequence similarity 156 member B)
- FAM163A (family with sequence similarity 163 member A)
- FAM90A1 (family with sequence similarity 90 member A1)
- FAM90A10 (family with sequence similarity 90 member A10)
- FAM90A12 (family with sequence similarity 90 member A12)
- FAM90A13 (family with sequence similarity 90 member A13)
- FAM90A14 (family with sequence similarity 90 member A14)
- FAM90A15 (family with sequence similarity 90 member A15)
- FAM90A16 (family with sequence similarity 90 member A16)
- FAM90A17 (family with sequence similarity 90 member A17)
- FAM90A18 (family with sequence similarity 90 member A18)
- FAM90A19 (family with sequence similarity 90 member A19)
- FAM90A20 (family with sequence similarity 90 member A20)
- FAM90A22 (family with sequence similarity 90 member A22)
- FAM90A23 (family with sequence similarity 90 member A23)
- FAM90A24 (family with sequence similarity 90 member A24)
- FAM90A26 (family with sequence similarity 90 member A26)
- FAM90A27P (family with sequence similarity 90 member A27, pseudogene)
- FAM90A2P (family with sequence similarity 90 member A2, pseudogene)
- FAM90A5 (family with sequence similarity 90 member A5)
- FAM90A7 (family with sequence similarity 90 member A7)
- FAM90A8 (family with sequence similarity 90 member A8)
- FAM90A9 (family with sequence similarity 90 member A9)
- FGF1 (fibroblast growth factor 1)
- FLT3LG (fms related receptor tyrosine kinase 3 ligand)
- FOXS1 (forkhead box S1)
- FZD8 (frizzled class receptor 8)
- GDF10 (growth differentiation factor 10)
- GP1BB (glycoprotein Ib platelet subunit beta)
- GPR143 (G protein-coupled receptor 143)
- GPR158 (G protein-coupled receptor 158)
- GRIA1 (glutamate ionotropic receptor AMPA type subunit 1)
- GRM3 (glutamate metabotropic receptor 3)
- HAO2 (hydroxyacid oxidase 2)
- HCK (HCK proto-oncogene, Src family tyrosine kinase)
- HOXA2 (homeobox A2)
- HR (HR lysine demethylase and nuclear receptor corepressor)
- IL17RD (interleukin 17 receptor D)
- IL6 (interleukin 6)
- ITGB2 (integrin subunit beta 2)
- KCNG2 (potassium voltage-gated channel modifier subfamily G member 2)
- KDR (kinase insert domain receptor)
- LINGO1 (leucine rich repeat and Ig domain containing 1)
- LRRC3B (leucine rich repeat containing 3B)
- MAPK12 (mitogen-activated protein kinase 12)
- MEIG1 (meiosis/spermiogenesis associated 1)
- MESP1 (mesoderm posterior bHLH transcription factor 1)
- MESP2 (mesoderm posterior bHLH transcription factor 2)
- MYO1H (myosin IH)
- NALF1 (NALCN channel auxiliary factor 1)
- NDUFAF6 (NADH:ubiquinone oxidoreductase complex assembly factor 6)
- NGF (nerve growth factor)
- NRTN (neurturin)
- PNLIPRP2 (pancreatic lipase related protein 2 (gene/pseudogene))
- PRIMA1 (proline rich membrane anchor 1)
- PROKR1 (prokineticin receptor 1)
- PTPRB (protein tyrosine phosphatase receptor type B)
- PYCARD (PYD and CARD domain containing)
- QRFPR (pyroglutamylated RFamide peptide receptor)
- RAPGEF3 (Rap guanine nucleotide exchange factor 3)
- RHOH (ras homolog family member H)
- RIGI (RNA sensor RIG-I)
- RORA (RAR related orphan receptor A)
- RTL4 (retrotransposon Gag like 4)
- SALL1 (spalt like transcription factor 1)
- SALL3 (spalt like transcription factor 3)
- SERF1A (small EDRK-rich factor 1A)
- SERF1B (small EDRK-rich factor 1B)
- SHE (Src homology 2 domain containing E)
- SIRPA (signal regulatory protein alpha)
- SIX1 (SIX homeobox 1)
- SKAP2 (src kinase associated phosphoprotein 2)
- SPACA4 (sperm acrosome associated 4)
- SPRY4 (sprouty RTK signaling antagonist 4)
- ST8SIA1 (ST8 alpha-N-acetyl-neuraminide alpha-2,8-sialyltransferase 1)
- STUM (stum, mechanosensory transduction mediator homolog)
- TAGLN3 (transgelin 3)
- TGFA (transforming growth factor alpha)
- TIPE3 (TNF alpha induced protein 8 like 3)
- TLR3 (toll like receptor 3)
- TMEM236 (transmembrane protein 236)
- TMOD4 (tropomodulin 4)
- TNMD (tenomodulin)
- USP18 (ubiquitin specific peptidase 18)
- USP41P (ubiquitin specific peptidase 41, pseudogene)
- VDR (vitamin D receptor)
- WNT3A (Wnt family member 3A)
- ZBTB16 (zinc finger and BTB domain containing 16)

Gene set: PMC5259899-13287 2016 455 MOESM2 ESM.xlsx-Up-regulated-Unnamed 2
Study: PMC5259899
